Decreased circulating sulfate concentration
Homo sapiens, Human Phenotype Ontology gene annotations

The concentration of sulfate in the blood circulation is below the lower limit of normal.

Identifier: HP:6000854
Parent terms: is a Abnormal circulating inorganic anion concentration

Genes with this phenotype in their diseases (2):
- SLC13A1 (solute carrier family 13 member 1): hyposulfatemia with skeletal dysplasia (OMIM:621654, 2/2)
- SLC26A1 (solute carrier family 26 member 1): hypersulfaturia (OMIM:620372, 1/1)
